GO term: fungal-type cell wall (1->3)-beta-D-glucan biosynthetic process
Species: Nakaseomyces glabratus CBS 138
Database: Gene Ontology annotations
Description: The chemical reactions and pathways resulting in the formation of (1->3)-beta-D-glucans, compounds composed of glucose residues linked by (1->3)-beta-D-glucosidic bonds, found in fungal cell walls.
Identifier: GO:0071970
Synonyms: fungal-type cell wall 1,3-beta-D-glucan biosynthetic process; fungal-type cell wall 1,3-beta-glucan anabolism; fungal-type cell wall 1,3-beta-glucan biosynthesis; fungal-type cell wall 1,3-beta-glucan formation; fungal-type cell wall 1,3-beta-glucan synthesis; fungal-type cell wall beta-1,3-glucan anabolism
Parent terms: is a cell wall (1->3)-beta-D-glucan biosynthetic process; is a fungal-type cell wall beta-glucan biosynthetic process; is a fungal-type cell wall (1->3)-beta-D-glucan metabolic process
Aspect: biological process
Evidence codes: IEA electronic annotation

Genes annotated directly (3):
- FKS1 (1,3-beta-D-glucan synthase): acts upstream of or within, IEA
- GAS2 (1,3-beta-glucanosyltransferase): acts upstream of or within, IEA
- GAS5 (1,3-beta-glucanosyltransferase): acts upstream of or within, IEA
